# Congenital Macroglossia

Organism: Rattus norvegicus
Source: Rat Genome Database disease ontology annotations
Evidence codes: ISO sequence orthology

Genes annotated directly (1):
- Nsd2 (nuclear receptor binding SET domain protein 2): ISO from ClinVar PMID:23823660

Identifier: DOID:9005078
Synonyms: Enlarged tongue; Giant tongue
Parent terms: is a Macroglossia
